Histone acetyltransferase KAT6A (KAT6A)
Therapeutic Target Database, clinical trial target

Gene: KAT6A
Synonyms: MOZ, YBF2/SAS3, SAS2 and TIP60 protein 3; MYST-3; Monocytic leukemia zinc finger protein; Runt-related transcription factor-binding protein 2; Zinc finger protein 220
EC number: EC 2.3.1.48
Function: Histone acetyltransferase that acetylates lysine residues in histone H3 and histone H4 (in vitro). Component of the MOZ/MORF complex which has a histone H3 acetyltransferase activity. May act as a transcriptional coactivator for RUNX1 and RUNX2. Acetylates p53/TP53 at 'Lys-120' and 'Lys-382' and controls its transcriptional activity via association with PML. {ECO:0000269|PubMed:11742995, ECO:0000269|PubMed:11965546, ECO:0000269|PubMed:12771199, ECO:0000269|PubMed:16387653, ECO:0000269|PubMed:17925393, ECO:0000269|PubMed:23431171}.

Drugs by highest clinical status
Phase 1: PF-07248144
